Compound: PROCARBAZINE
Species: Homo sapiens
Database: DGIdb

Targets (5):
- CSF2 (colony stimulating factor 2): NCI
- EPM2AIP1 (EPM2A interacting protein 1): PharmGKB
- ALOX15 (arachidonate 15-lipoxygenase): DTC
- CYP1A2 (cytochrome P450 family 1 subfamily A member 2): DTC
- BAX (BCL2 associated X, apoptosis regulator): NCI
